spermatid development (GO:0007286)
Caenorhabditis elegans, WormEnrichr library GO Biological Process AutoRIF Predicted zscore

Set type: genes predicted for the term from their co-expression with genes already linked to it

Genes (200):
aka-1, ani-2, asps-1, atx-3, B0238.9, B0432.8, bath-30, C06A1.4, C09H10.9, C14B1.7, C16A11.3, C16C8.12, C27D9.1, C27F2.7, C30G12.6, C44B9.2, C50E3.5, C56A3.8, cas-2, cbd-1, cdc-48.1, ced-3, cgh-1, clk-2, clp-3,
cpb-1, cpb-3, cpg-1, cpg-4, csr-1, cul-3, cye-1, cyp-31A3, D1044.6, daz-1, deps-1, dgtr-1, dna-2, dnj-28, duo-1, duo-3, ect-2, egg-3, elli-1, F07H5.10, F15D3.4, F23C8.8, F26F2.7, F26H11.4, F35G12.5,
F45F2.10, F54E12.2, F55A11.7, F56C9.6, gei-14, gla-3, gld-3, glh-2, glp-1, H04D03.2, H05L14.2, hcp-1, hcp-2, hcp-4, herd-1, heri-1, him-3, hpo-40, hrde-1, hrpk-2, htp-3, ima-1, ima-2, immt-2, ints-2,
inx-14, K05C4.4, K07A12.5, K09E3.7, K11H3.2, K11H3.4, K11H3.8, K12D12.5, klc-1, klp-19, lotr-1, M01F1.8, M116.5, mask-1, memi-1, memi-2, memi-3, mex-1, mex-5, mina-1, mip-1, mip-2, mre-11, msh-6, mut-7,
nefr-1, nemp-1, nmy-2, nos-1, npp-14, npp-9, ntl-2.2, obr-4, oops-1, parp-1, pgap-1, pid-5, plk-2, pold-1, polq-1, pph-7, prg-1, puf-11, puf-3, puf-5, puf-6, puf-8, pup-2, R05D3.3, R06C7.2,
R07B7.2, R10F2.6, R119.1, rad-54.L, rcor-1, rga-3, rmh-1, rnp-8, rod-1, rpn-1, rpn-2, rpn-5, rpn-6.2, rpt-1, rrf-3, rtel-1, samp-1, scc-1, sdha-2, sep-1, smc-6, snpc-1.2, spd-2, spe-41, spe-44,
spe-5, spe-6, sqv-5, sun-1, syp-5, T07C4.3, T11G6.5, T12C9.7, T13F2.6, T23H2.3, T26A5.2, tat-3, tbc-2, tdpt-1, uba-1, ubxn-6, ufd-3, W03B1.9, W05F2.6, W06B4.1, wago-1, wago-4, wdr-5.3, wee-1.3, wht-8,
wrn-1, xnd-1, xpc-1, xpf-1, Y24D9B.1, Y37H2A.18, Y43E12A.3, Y48G1C.5, Y54G2A.73, Y57A10A.1, Y57A10A.31, Y59A8B.21, Y65A5A.2, Y66A7A.4, Y66D12A.19, Y66D12A.3, ZC317.7, ZC434.8, zif-1, zim-3, zipt-7.1, ZK616.5, ZK973.8, zwl-1, zyg-9
